Set: Doxorubicin
Species: Homo sapiens
Database: Harmonizome dataset HMDB Metabolites of Enzymes
Description: An anthracycline antibiotic that has formula C27H29NO11. (Chemical Entities of Biological Interest Ontology, CHEBI_28748)
Link: http://www.hmdb.ca/metabolites/HMDB15132
Set type: metabolite
Association: protein-metabolite associations by manual literature curation
Measurement: association by literature curation

Genes (12):
- ABCB1 (ATP binding cassette subfamily B member 1)
- ABCB11 (ATP binding cassette subfamily B member 11)
- ABCC1 (ATP binding cassette subfamily C member 1 (ABCC1 blood group))
- ABCC3 (ATP binding cassette subfamily C member 3)
- ABCC6 (ATP binding cassette subfamily C member 6)
- ABCG2 (ATP binding cassette subfamily G member 2 (JR blood group))
- CYP1B1 (cytochrome P450 family 1 subfamily B member 1)
- CYP2B6 (cytochrome P450 family 2 subfamily B member 6)
- CYP2D6 (cytochrome P450 family 2 subfamily D member 6 (gene/pseudogene))
- CYP3A4 (cytochrome P450 family 3 subfamily A member 4)
- SLC22A16 (solute carrier family 22 member 16)
- TOP2A (DNA topoisomerase II alpha)
